SM2L.apa
Caenorhabditis elegans, WormBase anatomy annotations

post-embryonic cell of pedigree SM2L.apa

Identifier: WBbt:0007317
Parent terms: is a post-embryonic cell

Genes expressed here (1):
- dig-1 (Mesocentin): WBPaper00028377
